# urinary bladder cancer (part 2 of 2)

Organism: Homo sapiens
Source: Rat Genome Database disease ontology annotations
Evidence codes: EXP inferred from experiment; HEP high-throughput expression pattern; IAGP association of genotype and phenotype; IDA direct assay; IEP expression pattern; IMP mutant phenotype; ISO sequence orthology; ISS sequence or structural similarity; TAS traceable author statement

An urinary system cancer that results in malignant growth located in the urinary bladder.

Genes annotated directly: IAGP from ClinVar, continued:
BUD23 BYSL BZW2 C10orf55 C10orf88 C11orf16 C11orf58 C11orf68 C12orf42 C15orf40 C16orf46 C17orf67 C19orf53 C1orf105 C1orf116 C1orf162 C1orf198 C1orf54 C1QBP C1S C2 C20orf141 C20orf96 C21orf91 C22orf15
C2CD2 C2CD5 C2orf42 C2orf66 C2orf76 C2orf80 C3 C3AR1 C4orf33 C6orf136 C6orf89 C8G C9orf43 C9orf72 CA11 CAAP1 CAB39 CABIN1 CACHD1 CACNA1D CACNA1H CACNB2 CACNB3 CACNG2 CACUL1
CAD CADM4 CADPS CALCOCO1 CALCOCO2 CALD1 CALML6 CAMK1D CAMK1G CAMK2A CAMK2G CAMKK2 CAMLG CAMSAP1 CAMSAP2 CAMSAP3 CAMTA1 CAMTA2 CANT1 CANX CAP1 CAP2 CAPN1 CAPN10 CAPN3
CAPN5 CAPRIN2 CAPZA1 CAPZB CARD16 CARD6 CARF CARINH CARMIL1 CASKIN2 CASP1 CASP4 CASP7 CASP8 CASQ1 CATSPERG CATSPERT CAV2 CBFA2T2 CBLIF CBS CBX1 CBX6 CC2D1B CCAR1
CCDC106 CCDC127 CCDC146 CCDC158 CCDC159 CCDC170 CCDC18 CCDC181 CCDC186 CCDC25 CCDC30 CCDC38 CCDC40 CCDC47 CCDC50 CCDC57 CCDC59 CCDC6 CCDC62 CCDC73 CCDC74B CCDC88A CCDC91 CCHCR1 CCM2
CCN3 CCNB1 CCNB2 CCNE2 CCNF CCNJL CCNL2 CCNT2 CCP110 CCR2 CCR8 CCSER1 CCSER2 CCT3 CCT4 CCT5 CCT7 CCZ1 CCZ1B CD109 CD163L1 CD164 CD247 CD276 CD2BP2
CD300C CD38 CD3D CD40 CD46 CD5 CD55 CD58 CD63 CD68 CD69 CD96 CDADC1 CDAN1 CDC123 CDC14A CDC20 CDC27 CDC34 CDC42BPA CDC42BPG CDC45 CDC5L CDC6 CDCA7
CDCA8 CDH10 CDH11 CDH23 CDIN1 CDK10 CDK12 CDK13 CDK17 CDK18 CDK20 CDK5RAP1 CDK5RAP2 CDK7 CDKAL1 CDKN2C CDKN3 CDS2 CEACAM5 CEACAM6 CEBPZ CECR2 CEL CELF1 CELSR1
CELSR3 CEMIP2 CENATAC CENPC CENPE CENPI CENPO CENPP CENPT CEP112 CEP128 CEP164 CEP192 CEP250 CEP55 CEP57 CEP63 CEP70 CEP72 CEP78 CEP85 CEP85L CEP89 CERCAM CERS5
CERT1 CES2 CES4A CFAP100 CFAP206 CFAP251 CFAP300 CFAP45 CFAP92 CFAP97 CFB CFD CFDP1 CFHR1 CFLAR CGAS CGB2 CGB7 CGNL1 CHAF1A CHAF1B CHCHD1 CHCHD7 CHD1 CHD3
CHD4 CHD8 CHD9 CHFR CHI3L1 CHID1 CHKA CHL1 CHMP1A CHMP5 CHODL CHPF2 CHPT1 CHRAC1 CHRD CHRDL1 CHRNA5 CHRNA7 CHST10 CHSY3 CHTF18 CHTOP CHUK CIAO2B CIC
CIDEC CILK1 CILP2 CIMAP3 CIMIP1 CIP2A CISD1 CIT CITED1 CIZ1 CKAP2L CLASRP CLCN2 CLCN4 CLCN6 CLDN16 CLEC16A CLEC2B CLEC4C CLEC4F CLGN CLHC1 CLIC1 CLIC2 CLIC4
CLINT1 CLIP1 CLK1 CLK2 CLK4 CLN3 CLN5 CLNS1A CLOCK CLPB CLPTM1 CLPX CLSTN1 CLTA CLTC CLUH CLXN CMAS CMSS1 CMTM2 CMYA5 CNBP CNKSR1 CNKSR3 CNNM2
CNOT1 CNOT10 CNOT11 CNOT6 CNTN1 CNTN3 CNTNAP1 CNTNAP4 CNTROB COASY COG2 COG3 COG4 COG5 COG7 COG8 COIL COL11A1 COL11A2 COL12A1 COL13A1 COL15A1 COL17A1 COL18A1 COL22A1
COL24A1 COL27A1 COL28A1 COL3A1 COL4A1 COL4A6 COL5A1 COL5A2 COL5A3 COL6A1 COL6A2 COL7A1 COL9A2 COL9A3 COLEC11 COLGALT1 COMMD6 COMMD7 COMP COPA COPB1 COPB2 COPG1 COPG2 COPRS
COPS2 COPS3 COPS5 COPS6 COQ8A CORO1A COX4I1 COX7A2L COXFA4 CPA3 CPA6 CPAP CPD CPLANE1 CPLANE2 CPNE1 CPNE3 CPNE4 CPNE5 CPNE7 CPNE8 CPQ CPSF1 CPSF2 CPSF3
CPT1C CPZ CRABP2 CRACDL CRAT CRB1 CREB3L4 CREBL2 CREBZF CREG2 CRELD1 CREM CRH CRHR2 CRIM1 CRLF1 CRLS1 CRNKL1 CRTAC1 CRTC2 CRYBB3 CRYBG1 CRYBG2 CRYGN CRYL1
CRYM CRYZL1 CS CSDE1 CSE1L CSK CSMD2 CSNK1G1 CSNK2A1 CSPG4 CSPP1 CSRNP1 CSRNP2 CSTF2 CSTPP1 CTAG2 CTBP2 CTC1 CTCF CTNNA3 CTNND2 CTNS CTPS1 CTR9 CTSH
CTSL CTSO CTSS CTSV CTTN CTTNBP2 CTU2 CUBN CUEDC1 CUEDC2 CUL2 CUL4A CUL4B CUL9 CUTA CUTC CUX1 CWC15 CWF19L1 CXADR CXCL9 CXorf38 CXXC1 CYB561D1 CYB5D2
CYB5R2 CYB5R5 CYFIP2 CYP11A1 CYP27A1 CYP2D6 CYP2J2 CYP4F12 CYP4F2 CYP51A1 CYRIA CYRIB CYTH3 CZIB DAAM1 DAAM2 DAB1 DAB2IP DAGLB DALRD3 DAO DAP3 DAPK2 DAXX DBF4B
DCAF1 DCAF11 DCAF13 DCAF6 DCC DCLRE1A DCPH1 DCPS DCST1 DCST2 DCT DCTN1 DCTN2 DCUN1D1 DCUN1D4 DCUN1D5 DDA1 DDAH2 DDB1 DDB2 DDHD2 DDI2 DDIAS DDO DDR1
DDR2 DDX1 DDX12B DDX17 DDX19A DDX20 DDX21 DDX23 DDX24 DDX31 DDX42 DDX46 DDX47 DDX49 DDX51 DDX54 DDX56 DDX60 DDX60L DEAF1 DECR2 DELE1 DENND1B DENND2A DENND2B
DENND2C DENND3 DENND4A DENND4B DENND4C DEPDC1 DEPDC4 DEPDC5 DERL2 DFFA DGAT2 DGKA DGKG DGKI DGKK DGKZ DHDDS DHDH DHODH DHPS DHRS2 DHRS3 DHRS4 DHRS7 DHRS7B
DHRS9 DHTKD1 DHX16 DHX29 DHX30 DHX33 DHX34 DHX35 DHX36 DHX38 DHX40 DHX57 DHX8 DHX9 DICER1 DIMT1 DIP2A DIP2B DIS3L2 DISP1 DIXDC1 DKC1 DLAT DLG1 DLG2
DLG4 DLG5 DLGAP1 DLGAP5 DLX5 DMAC2 DMBT1 DMD DMKN DMTF1 DMXL1 DMXL2 DNAAF1 DNAAF11 DNAAF5 DNAH1 DNAH10 DNAH17 DNAH2 DNAH3 DNAH6 DNAH7 DNAH8 DNAH9 DNAJA1
DNAJA3 DNAJA4 DNAJB1 DNAJB6 DNAJC1 DNAJC10 DNAJC13 DNAJC14 DNAJC15 DNAJC16 DNAJC17 DNAJC19 DNAJC21 DNAJC22 DNAJC4 DNAJC8 DNAJC9 DNHD1 DNM1L DNM2 DNM3 DNMT3B DOCK5 DOCK6 DOCK7
DOCK8 DOCK9 DOHH DOK5 DOK6 DOLPP1 DONSON DPAGT1 DPH1 DPH2 DPH7 DPP3 DPP7 DPP9 DPPA2 DPY19L4 DPYSL2 DRAM1 DRAXIN DRC4 DRD1 DRG1 DRICH1 DSCAM DSN1
DSTN DSTYK DTNB DTNBP1 DTYMK DUOX1 DUOX2 DUOXA1 DUOXA2 DUS1L DUSP10 DUSP19 DUSP3 DUSP9 DVL1 DYNC1I1 DYNLRB1 DYRK1A DYRK1B DYRK4 DZANK1 E2F7 EBNA1BP2 EBP ECD
ECE1 ECHDC2 ECI1 ECPAS ECT2L EDARADD EDC3 EDC4 EDEM3 EDIL3 EDN1 EEF1D EEF1G EEF2 EEF2K EEF2KMT EEFSEC EFCAB13 EFCAB5 EFCC1 EFHD2 EFL1 EFNB2 EFTUD2 EHBP1
EHBP1L1 EHD4 EHF EHHADH EHMT1 EHMT2 EIF2A EIF2AK1 EIF2AK2 EIF2AK3 EIF2AK4 EIF2B1 EIF2B3 EIF2B5 EIF2S2 EIF3A EIF3B EIF3D EIF3E EIF3G EIF3I EIF3J EIF4A2 EIF4A3 EIF4B
EIF4E2 EIF4ENIF1 EIF4G1 EIF4G3 EIF5 EIF5B ELAC2 ELAPOR2 ELAVL1 ELF3 ELL ELMO2 ELMOD2 ELOA ELOVL5 ELP1 ELP2 EMB EMC2 EME2 EMILIN2 EMP2 ENAH ENO1 ENOSF1
ENPP2 ENPP3 ENSA ENTPD2 ENTPD6 ENTR1 ENTREP3 EP400 EPAS1 EPB41 EPB41L2 EPB41L4B EPCAM EPG5 EPHA1 EPHA2 EPHA5 EPHA7 EPHB6 EPN3 EPRS1 EPS15 EPS15L1 EPS8L1 ERAL1
ERC1 ERCC1 ERGIC2 ERH ERI2 ERICH1 ERMAP ERMP1 ERO1B ERP44 ESAM ESRP1 ESYT1 ETF1 ETV3L ETV6 ETV7 EVI5L EVPL EWSR1 EXOC5 EXOC6 EXOC7 EXOSC10 EXOSC7
EXOSC9 EXPH5 EXT2 EYA1 EYA2 EYA3 EZH1 F11R F5 F8 FAAH FAAP24 FABP6 FADS3 FAF1 FAM111B FAM117B FAM120B FAM120C FAM135B FAM13A FAM13C FAM162A FAM162B FAM168B
FAM169A FAM193A FAM20B FAM219A FAM221A FAM227B FAM234A FAM234B FAM27B FAM3C FAM50A FAM53A FAM53C FAM76B FAM86B2 FAM90A1 FAM91A1 FANCB FANCD2 FANCG FANCI FANCM FANK1 FAP FAR1
FAR2 FARP1 FASTKD2 FAT1 FAT4 FAU FBH1 FBLN1 FBN1 FBN2 FBP1 FBXL16 FBXL20 FBXL5 FBXL6 FBXO10 FBXO22 FBXO24 FBXO27 FBXO3 FBXO38 FBXO41 FBXO42 FBXO43 FBXO7
FBXW10B FBXW7 FBXW9 FCGBP FCGR2B FCHO2 FCRL2 FCRL5 FCSK FDFT1 FDPS FER FER1L6 FERMT1 FEZ1 FFAR3 FGD1 FGD3 FGD5 FGF12 FGGY FGR FH FHIP1B FHL1
FHOD3 FIBP FIG4 FIP1L1 FIRRM FIS1 FKBP5 FKBP7 FKBP9 FKTN FLACC1 FLNA FLNB FLOT1 FLOT2 FMN1 FMO1 FMO4 FMR1 FN3K FN3KRP FNBP4 FNDC1 FNDC3B FNTA
FOCAD FOLR2 FOS FOXF2 FOXM1 FOXP1 FPGS FRA10AC1 FRAS1 FREM2 FRG1 FRMD8 FRMPD2 FRY FRYL FSTL5 FTCD FTL FTSJ1 FTSJ3 FUBP1 FUCA2 FUNDC2 FUS FUT8
FXR1 FXYD3 FYCO1 FYN FYRD1 FZD6 G2E3 G3BP2 G6PC1 G6PD GABBR1 GABBR2 GABRB2 GABRR1 GALE GALNT1 GALNT11 GALNT13 GALNT16 GALNT3 GALNT7 GANAB GANC GAPDH GAPVD1
GAR1 GAREM1 GARNL3 GARS1 GART GAS2 GAS2L1 GATA2 GATA3 GATAD2B GATB GATD3 GBA2 GBF1 GBGT1 GBP2 GBP4 GBP5 GBP6 GBP7 GCAT GCC2 GCFC2 GCN1 GDAP1L1
GDE1 GDF15 GDI2 GEMIN2 GEMIN5 GET3 GET4 GFM1 GFRAL GFUS GGA2 GGA3 GGN GGNBP2 GGPS1 GH2 GHDC GHITM GIGYF1 GIGYF2 GIMAP6 GINS1 GIPC3 GIT2 GK
GLB1 GLB1L2 GLG1 GLI3 GLI4 GLIS3 GLMP GLO1 GLRA3 GLRX2 GLT8D1 GLYR1 GMCL1 GMIP GMPPB GNAI3 GNAL GNAS GNB5 GNG7 GNPAT GNPDA2 GNPTAB GOLGA1 GOLGA2
GOLGA5 GOLGA6B GOLGA6C GOLGA6L10 GOLGA7 GOLGB1 GOLIM4 GOLM1 GON4L GORASP1 GOSR1 GOT1 GOT2 GPAA1 GPAT4 GPATCH1 GPATCH2 GPBP1L1 GPI GPLD1 GPM6A GPN2 GPNMB GPR107 GPR108
GPR137 GPR137B GPR149 GPR158 GPRC5A GPRC5B GPS2 GPSM1 GRAMD1C GRAMD2A GRAMD4 GRB10 GRB2 GRB7 GREB1 GRHL1 GRHL2 GRIA1 GRIK3 GRIN2C GRIN2D GRIP1 GRK4 GRK5 GRM7
GRSF1 GRTP1 GSAP GSDME GSE1 GSS GSTM5 GTF2A2 GTF2E1 GTF2E2 GTF2F1 GTF2F2 GTF2H1 GTF2H2 GTF2H3 GTF2H4 GTF2IRD1 GTF3C1 GTF3C2 GTF3C3 GTPBP1 GTPBP10 GTPBP2 GTPBP4 GTSE1
GUCY2C GUK1 GXYLT1 GYPC H2AZ1 H2BC5 HACD3 HACE1 HACL1 HADHB HAGH HAGHL HAPLN1 HARS1 HAS3 HAUS5 HAUS6 HCFC1 HCFC1R1 HCFC2 HCN1 HCN3 HDAC1 HDAC6 HDAC7
HDAC8 HDGFL3 HDHD2 HDHD5 HDX HEATR1 HEATR5A HEATR5B HECTD4 HELQ HELZ HELZ2 HEPH HERC1 HERC2 HERC3 HERC6 HERPUD1 HES1 HEXA HEXB HEXD HHAT HHIP HIBCH
HIP1 HIPK3 HIRA HIRIP3 HIVEP1 HIVEP2 HIVEP3 HK2 HK3 HLA-A HLA-B HLA-C HLA-DQA2 HLA-DQB1 HLA-DRB5 HLA-E HLA-F HLX HMBOX1 HMGA1 HMGA2 HMGB1 HMGCL HMGN1 HMGN2
HMOX2 HNRNPA3 HNRNPC HNRNPK HNRNPL HNRNPLL HNRNPM HNRNPR HNRNPU HOMER3 HOOK1 HORMAD1 HPS3 HPSE2 HRG HRH1 HROB HS1BP3 HSD17B12 HSD17B6 HSD3B2 HSDL1 HSDL2 HSF1 HSF4
HSP90AB1 HSP90B1 HSPA4 HSPA5 HSPA8 HSPA9 HSPH1 HTATIP2 HTR7 HTRA1 HTRA4 HUWE1 HYAL1 HYAL3 HYAL4 HYDIN HYOU1 IARS1 IARS2 IBA57 IBTK ICE1 ID1 IDH3A IDH3B
IDI2 IER3IP1 IFI27L2 IFI35 IFITM3 IFNAR1 IFNGR2 IFRD1 IFRD2 IFT122 IFT20 IFT52 IFT54 IFT56 IFT88 IFTAP IGDCC4 IGF1R IGF2R IGFLR1 IGHMBP2 IGLL1 IGSF10 IGSF8 IKBKB
IKZF3 IKZF4 IL10RA IL15RA IL17RC IL18BP IL1RAPL2 IL20RB IL32 IL36G IL36R IL3RA IL6 IL9R ILF2 ILF3 IMPA1 INAVA INIP INO80 INO80D INPP4A INPP5F INPP5J INPPL1
INSIG1 INSL6 INTS1 INTS11 INTS13 INTS14 INTS3 INTS4 INTS7 INTS8 INTS9 IP6K1 IPO13 IPO5 IPO7 IPO8 IPO9 IPPK IQCC IQGAP1 IQGAP3 IRAG1 IRAK1 IRAK2 IRAK3
IRAK4 IRF2 IRF3 IRF9 ISOC1 ISYNA1 ITCH ITFG2 ITGA11 ITGA2B ITGA3 ITGA8 ITGAL ITGAV ITGB1BP1 ITGB3BP ITGB8 ITIH5 ITM2C ITPK1 ITPKB ITPR3 ITPRID2 ITSN2 IWS1
JAG1 JAK1 JARID2 JCAD JPH1 JPH2 JTB KALRN KANK1 KANK2 KANK4 KANSL1 KASH5 KAT14 KAT5 KAT7 KATNA1 KATNAL2 KATNBL1 KAZALD1 KAZN KBTBD3 KCNAB3 KCNH7 KCNH8
KCNIP3 KCNK18 KCNK2 KCNMB3 KCNN4 KCNQ3 KCNQ4 KCNS3 KCTD19 KCTD20 KDELR1 KDELR3 KDM1B KDM2A KDM2B KDM3A KDM5A KDM5C KDM6B KHDC4 KHDRBS3 KHNYN KHSRP KIAA0319L KIAA0513
KIAA1328 KIDINS220 KIF13A KIF13B KIF14 KIF15 KIF16B KIF20A KIF21A KIF21B KIF23 KIF24 KIF26B KIF27 KIF2A KIF2C KIF3B KIF4A KIF6 KIF9 KIFAP3 KIFBP KIFC1 KIFC3 KIN
KLC1 KLC4 KLHDC10 KLHL13 KLHL17 KLHL22 KLHL36 KLHL5 KLHL6 KLRB1 KLRC1 KLRG1 KMT2E KNG1 KNL1 KNTC1 KPNA2 KPNA5 KPNB1 KPTN KRI1 KRR1 KRT1 KRT14 KRT19
KRT33A KRT36 KRT37 KRT6A KRT7 KRT76 KRTCAP3 KSR1 KSR2 KTN1 KYNU L1CAM L3MBTL1 LAMA1 LAMA3 LAMA4 LAMA5 LAMB2 LAMC1 LANCL2 LAPTM4A LAPTM4B LARP4 LARP4B LARS1
LARS2 LATS1 LCA5 LCAT LCN2 LEF1 LEMD3 LENG8 LETMD1 LFNG LGALS9 LGR5 LGR6 LHB LIAS LILRA1 LILRA2 LILRB1 LILRB3 LILRB4 LIMA1 LIMCH1 LIMD1 LIMK2 LINC02910
LINC02913 LINC03122 LLGL1 LLGL2 LLPH LMBR1L LMBRD2 LMCD1 LMLN LMNA LMNB1 LMO4 LMO7 LMTK2 LNP1 LONP1 LONRF2 LPAR3 LPIN2 LPP LPXN LRCH1 LRCH3 LRCH4 LRFN3
LRGUK LRIG1 LRIG2 LRP1 LRP10 LRP1B LRP5 LRP6 LRP8 LRPAP1 LRRC23 LRRC27 LRRC28 LRRC36 LRRC37A3 LRRC37B LRRC41 LRRC42 LRRC43 LRRC45 LRRC7 LRRC71 LRRC8D LRRIQ1 LRSAM1
LSG1 LSM1 LSM10 LSM14A LSM14B LTAP1 LTBP1 LTBP3 LTV1 LUC7L LUZP1 LY6G5B LYPD3 LYPD6B LYST LYZL4 LZIC LZTS2 M6PR MAB21L3 MAB21L4 MACC1 MACF1 MACIR MACO1
MACROH2A1 MACROH2A2 MAD1L1 MAD2L1 MAD2L1BP MADD MAF1 MAGEC1 MAGEC2 MAGED2 MAGI1 MAGI3 MAGOH MAK MAMDC4 MAML1 MAN1A2 MAN1C1 MAN2A2 MAN2C1 MAP2K1 MAP2K5 MAP2K6 MAP3K1 MAP3K12
MAP3K14 MAP3K3 MAP3K4 MAP3K5 MAP4 MAP4K3 MAP4K4 MAP4K5 MAP7 MAP7D1 MAPK13 MAPK8IP1 MAPK8IP3 MAPKAPK2 MAPKAPK3 MAPKAPK5 MAPKBP1 MARCHF1 MARCHF6 MARCHF7 MARF1 MARK1 MARK2 MARK4 MARS1
MARVELD3 MASP1 MAST2 MAST3 MASTL MAT2A MAT2B MATCAP2 MATN2 MBD1 MBD4 MBD5 MBD6 MBNL1 MBNL2 MBOAT1 MBOAT7 MBP MBTD1 MBTPS1 MCCC1 MCCC2 MCF2L2 MCM2 MCM3AP
MCM4 MCM5 MCM6 MCM7 MCM8 MCM9 MCMDC2 MDFI MDN1 MDS2 ME2 MEA1 MECOM MED12 MED12L MED13 MED13L MED16 MED17 MED22 MED24 MED4 MED8 MEF2A MEGF8
MEGF9 MEIS2 MEP1A MEPCE MESD METAP1D METTL13 METTL15 METTL25 METTL26 METTL2B METTL3 METTL4 METTL5 METTL6 METTL9 MFF MFGE8 MFN2 MFSD1 MFSD2A MFSD8 MGAM MGRN1 MGST3
MIA2 MIA3 MIB2 MICA MICAL1 MICAL2 MICALL1 MIEN1 MIER1 MIF4GD MINDY1 MIPOL1 MIS18A MIS18BP1 MKKS MKRN1 MKRN2 MLEC MLF2 MLLT6 MLPH MMAB MME MMP17 MMP28
MMRN1 MNS1 MNT MOB3A MOCOS MOK MON1B MORC2 MORC3 MORN1 MOSPD1 MOSPD2 MOSPD3 MOV10 MOV10L1 MOXD1 MPDU1 MPDZ MPG MPHOSPH10 MPHOSPH6 MPHOSPH8 MPP4 MPRIP MPV17L2
MPZL3 MR1 MRAS MRM1 MRO MROH1 MRPL13 MRPL16 MRPL18 MRPL2 MRPL21 MRPL24 MRPL3 MRPL32 MRPL39 MRPL4 MRPL46 MRPL49 MRPL58 MRPL9 MRPS12 MRPS17 MRPS2 MRTFA MRTFB
MRTO4 MSANTD2 MSI2 MSL1 MSL3 MST1 MST1R MT4 MTA1 MTA2 MTCH1 MTCH2 MTCL1 MTCL2 MTF1 MTF2 MTFMT MTG1 MTHFD1L MTIF2 MTMR10 MTMR11 MTMR2 MTMR6 MTPAP
MTREX MTRF1 MTUS1 MUC17 MUC20 MUC4 MUS81 MUSK MVB12A MVD MVP MX1 MXRA5 MYBL2 MYBPC1 MYCBP2 MYEOV MYH13 MYH14 MYH6 MYH9 MYL12A MYL12B MYL6 MYLK
MYLK4 MYNN MYO10 MYO18A MYO19 MYO1B MYO1C MYO1D MYO1E MYO1F MYO1G MYO3B MYO5A MYO5B MYO5C MYOF MYOM3 MYOZ1 N4BP1 NAALADL2 NACA NADK NADSYN1 NAE1 NAGLU
NAMPT NAP1L4 NAPEPLD NAPRT NAPSA NARF NAT10 NAT9 NAV2 NBAS NBEA NBEAL1 NBN NBPF1 NBR1 NCALD NCAPD2 NCAPD3 NCDN NCF2 NCKAP1 NCOA2 NCOA3 NCOA4 NCOA5
NCOA6 NCOA7 NCOR2 NDE1 NDFIP2 NDRG1 NDRG2 NDRG3 NDRG4 NDST1 NDUFA13 NDUFA6 NDUFAF6 NDUFAF7 NDUFB7 NDUFS1 NEB NECAB3 NECAP2 NEIL1 NEK11 NEK4 NEK6 NELFA NELFE
NEMF NET1 NETO2 NFAT5 NFATC1 NFATC3 NFIA NFIC NFIL3 NFKB2 NFKBIA NFKBID NFKBIE NFKBIZ NFRKB NFX1 NFYB NFYC NGDN NGLY1 NHEJ1 NHLH1 NHSL3 NIBAN1 NIBAN2
NID1 NIN NINL NIP7 NIPAL1 NIPAL3 NIPBL NIPSNAP1 NIPSNAP3A NKD2 NLE1 NLGN1 NLGN2 NLN NLRC5 NLRP1 NLRP2 NLRP7 NLRX1 NMD3 NME3 NME6 NME7 NMI NMRAL1
NMT1 NMT2 NNMT NNT NOB1 NOC2L NOC3L NOC4L NOD1 NOD2 NOL12 NOL6 NOL9 NOMO2 NONO NOP2 NOP56 NOP58 NOPCHAP1 NOSIP NOTCH2 NOTCH3 NOTCH4 NOXA1 NPAS2
NPAT NPC1 NPIPB13 NPIPB3 NPR1 NPRL2 NQO2 NR1D1 NR1D2 NR1H3 NR1I3 NR2C1 NR2C2 NR2F2 NR3C1 NR4A1 NRAP NRBP1 NRDC NRG1 NRG2 NRN1 NRP1 NRXN3 NSD1
NSFL1C NSMAF NSMF NSUN2 NT5C1A NT5C2 NT5DC1 NT5DC2 NT5DC3 NTNG2 NTRK2 NUBP1 NUBP2 NUCB1 NUCKS1 NUDCD1 NUDT10 NUDT11 NUDT13 NUDT14 NUDT17 NUDT18 NUDT5 NUF2 NUFIP1
NUMA1 NUP107 NUP153 NUP155 NUP160 NUP188 NUP205 NUP210 NUP210L NUP214 NUP62CL NUP85 NUP93 NUP98 NUTF2 NUTM2D NWD1 NXF1 NXPH2 NYAP1 OARD1 OAS1 OAS2 OAS3 OAZ2
OBSCN OCEL1 ODAD2 ODAD4 ODC1 ODF2 ODF2L ODR4 OIP5 OIT3 OLFM2 OLFML3 OPA3 OPHN1 OPN3 OPRL1 OR9Q1 ORC1 OS9 OSBPL3 OSBPL8 OSBPL9 OSCP1 OSMR OSTC
OSTF1 OTOF OTUB1 OTUD7B OTX1 OVCH2 OVGP1 OXR1 P3H2 P4HB P4HTM PA2G4 PABPC1L PABPC4 PACC1 PACRG PACS1 PADI1 PADI3 PAFAH2 PAG1 PAK2 PAM PAMR1 PAN2
PAN3 PANK2 PANK3 PAOX PAPLN PAPOLA PAPOLG PARD3 PARD3B PARK7 PARP1 PARP10 PARP12 PARP14 PARP15 PARP2 PARP4 PARP8 PASD1 PASK PATJ PAX6 PAX7 PAXX PBRM1
PBX2 PBX3 PBXIP1 PCBP2 PCCA PCCB PCDH17 PCED1A PCED1B PCF11 PCID2 PCLO PCMTD2 PCNA PCNP PCNX1 PCNX3 PCOLCE-AS1 PCSK6 PCSK7 PDCD11 PDCD2L PDCD6IP PDCL PDE10A
PDE4D PDE4DIP PDE9A PDGFRA PDIA2 PDIA3 PDIA4 PDIA5 PDLIM5 PDP2 PDPR PDRG1 PDS5B PDSS1 PDXDC1 PDXK PDZD2 PEAK1 PEAR1 PELI1 PELI3 PER1 PER2 PER3 PES1
PFAS PFDN5 PFKFB3 PFKL PFKM PGAP2 PGAP3 PGBD1 PGK1 PGLYRP3 PGM1 PGM2L1 PGM5 PGS1 PHACTR1 PHACTR2 PHACTR3 PHAF1 PHAX PHC2 PHC3 PHF1 PHF10 PHF13 PHF20
PHF20L1 PHF23 PHF3 PHF6 PHF8 PHKA2 PHKB PHLDB2 PHLPP1 PHLPP2 PHRF1 PHTF1 PHYKPL PI15 PI16 PI4KA PIAS4 PIBF1 PICK1 PIEZO2 PIGA PIGF PIGK PIGS PIGU
PIH1D1 PIK3C2B PIK3C3 PIK3CA PIK3CG PIK3IP1 PIK3R1 PIK3R4 PIKFYVE PILRA PIP4K2A PIP4K2B PIP4K2C PIP4P1 PIP5K1C PIP5KL1 PITHD1 PITPNM1 PITRM1 PJA2 PKD1 PKD1L2 PKD2 PKHD1 PKIA
PKN2 PKN3 PKP3 PKP4 PLA2G2F PLA2G3 PLA2G4F PLA2G6 PLA2R1 PLAA PLAT PLB1 PLBD1 PLBD2 PLCB2 PLCB3 PLCB4 PLCD1 PLCD3 PLCE1 PLCG1 PLCH1 PLCH2 PLD4 PLD6
PLEC PLEKHA6 PLEKHA7 PLEKHA8 PLEKHG1 PLEKHG4 PLEKHG4B PLEKHG5 PLEKHG7 PLEKHH3 PLEKHM1 PLG PLIN2 PLIN3 PLIN4 PLIN5 PLK3 PLK4 PLPBP PLRG1 PLS3 PLSCR4 PLXNA1 PLXNA2 PLXNA4
PLXNB2 PLXNB3 PLXNC1 PLXND1 PM20D2 PMFBP1 PML PMM2 PMPCA PMPCB PMS1 PNPLA6 PNPLA7 PNPLA8 PNPT1 PODNL1 POFUT2 POFUT3 POFUT4 POGK POGLUT1 POLA2 POLD3 POLDIP3 POLE4
POLG POLH POLL POLM POLN POLQ POLR1A POLR1B POLR1C POLR1E POLR2A POLR2B POLR2E POLR2G POLR2I POLR2J POMT1 POMT2 POP4 POSTN POT1 POU2F1 PPA2 PPEF1 PPFIA1
PPFIA3 PPFIBP1 PPFIBP2 PPIB PPIH PPIL6 PPIP5K1 PPIP5K2 PPL PPM1B PPM1D PPME1 PPOX PPP1R10 PPP1R12B PPP1R12C PPP1R13L PPP1R1A PPP1R35 PPP1R9B PPP2R1A PPP2R1B PPP2R2A PPP2R2C PPP2R3B
PPP2R5D PPP2R5E PPP3CA PPP3CB PPP4C PPP4R1 PPP4R3A PPP4R4 PPP5C PPP6C PPP6R1 PPP6R2 PPRC1 PRADC1 PRAG1 PRAM1 PRAMEF1 PRAMEF11 PRB3 PRCP PRDM1 PRDM10 PRDM11 PRDM5 PRDM7
PRDX1 PRDX3 PRDX5 PRDX6 PREB PREX1 PREX2 PRIM2 PRKAA1 PRKAB1 PRKACB PRKAG2 PRKAR1B PRKCH PRKCI PRKCSH PRKD3 PRKDC PRKN PRKRA PRMT2 PRMT5 PRMT7 PROCA1 PROM2
PRPF18 PRPF19 PRPF3 PRPF40A PRPF40B PRPF8 PRR11 PRR14 PRR3 PRRC1 PRRC2A PRSS12 PRSS36 PRSS50 PRTFDC1 PRTG PSAT1 PSD PSD2 PSEN1 PSEN2 PSG3 PSG4 PSG5 PSG9
PSIP1 PSKH1 PSMA1 PSMA4 PSMB10 PSMB4 PSMB9 PSMC1 PSMC3 PSMC3IP PSMC4 PSMC6 PSMD1 PSMD12 PSMD13 PSMD2 PSMD3 PSMD9 PSME1 PSME3 PSME4 PSMF1 PSTPIP2 PTBP2 PTCD2
PTCD3 PTDSS1 PTGES2 PTGES3 PTGFRN PTGIS PTK2 PTK2B PTMA PTMS PTOV1 PTPDC1 PTPN14 PTPN18 PTPN2 PTPN21 PTPN3 PTPN4 PTPN7 PTPN9 PTPRH PTPRK PTPRT PTTG1 PTTG1IP
PUM1 PUM2 PUS1 PUS10 PUS7 PUS7L PUSL1 PVR PVRIG PWP2 PWWP2B PWWP3A PXDC1 PXK PXMP2 PYCR3 PYGB PYGO1 PYROXD2 QARS1 QKI QNG1 QPCT QRICH1 QTGAL
QTMAN QTRT2 RAB11A RAB11B RAB11FIP1 RAB11FIP2 RAB11FIP4 RAB12 RAB13 RAB14 RAB21 RAB25 RAB32 RAB38 RAB3A RAB3GAP1 RAB4A RAB5A RAB5C RAB6A RABEPK RABGAP1 RABGEF1 RABGGTA RABL3
RACGAP1 RAD17 RAD21 RAD23A RAD51B RAD52 RADIL RAI1 RAI14 RALGAPB RALY RAMP2 RANBP1 RANBP2 RANBP9 RAP1B RAP1GAP RAP1GAP2 RAPGEF4 RAPGEF6 RAPH1 RARG RARRES1 RARRES2 RARS2
RASA2 RASAL1 RASAL2 RASEF RASGEF1A RASGRF2 RASGRP3 RASIP1 RASSF3 RASSF4 RBBP6 RBIS RBL1 RBL2 RBM10 RBM12B RBM18 RBM19 RBM26 RBM28 RBM34 RBM39 RBM41 RBM5 RBM6
RBM7 RBMS2 RBMX RC3H1 RC3H2 RCAN3 RCC1 RCE1 RCL1 RCN2 RCOR1 RCOR2 RCOR3 RCSD1 RDH13 RDM1 REC8 RECQL RECQL4 REEP4 REEP5 RELB RENBP REPS1 REPS2
RER1 RERE RERGL RESF1 RETREG1 RETREG3 REV3L REXO2 REXO4 RFC1 RFC4 RFC5 RFNG RFPL2 RFTN2 RFX1 RGL2 RGL3 RGL4 RGMB RGS6 RHBDD1 RHBDF1 RHBDF2 RHBDL1
RHBG RHCE RHEB RHEBL1 RHOT2 RHOU RHOV RHPN2 RIC3 RIC8A RIF1 RIGI RILPL1 RIMKLB RIMOC1 RIMS2 RIN2 RIN3 RING1 RINT1 RIOK1 RIOK3 RIOX2 RIPK4 RIPOR1
RIPPLY3 RIT1 RMDN1 RMDN3 RMND1 RNASEH1 RNASEH2B RNASEL RNASET2 RND3 RNF10 RNF111 RNF122 RNF123 RNF13 RNF145 RNF149 RNF157 RNF181 RNF185 RNF19B RNF214 RNF215 RNF24 RNF4
RNF40 RNF44 RNF8 RNGTT ROBO1 ROBO3 ROBO4 ROCK1 ROCK2 ROGDI ROM1 ROPN1B RORB RP1L1 RPA2 RPAP1 RPAP3 RPF2 RPGR RPGRIP1 RPH3AL RPL10A RPL14 RPL18A RPL23
RPL24 RPL29 RPL3 RPL30 RPL31 RPL32 RPL37 RPL38 RPL7 RPL7L1 RPN1 RPN2 RPP30 RPP40 RPRD2 RPS12 RPS15 RPS15A RPS16 RPS18 RPS2 RPS21 RPS24 RPS25 RPS26
RPS27A RPS3 RPS4X RPS5 RPS6KA1 RPS6KA3 RPS6KB2 RPS8 RPTOR RPUSD1 RPUSD3 RPUSD4 RRAS RRBP1 RREB1 RRM2B RRP1 RSAD1 RSF1 RSPH1 RSPH6A RSPO4 RSRC1 RSRC2 RSU1
RTCA RTF1 RTKN2 RTN2 RTN3 RUBCN RUFY2 RUFY3 RUMY1 RUNX1T1 RUNX2 RUSC1 RUSF1 RUVBL1 RUVBL2 RWDD2B RXRA RXRB RXYLT1 S100A10 S100PBP SAAL1 SACK1H SACM1L SAFB2
SAG SAGE1 SAMD12 SAMD13 SAMD14 SAMD4A SAMD4B SAMD9L SAMHD1 SAMM50 SANBR SAP30BP SARNP SARS1 SARS2 SART3 SAXO6 SBF2 SBNO1 SBNO2 SCAF11 SCAF4 SCAF8 SCAI SCAND3
SCAP SCCPDH SCD SCD5 SCFD2 SCGN SCML2 SCN1A SCN2A SCN3A SCN5A SCN8A SCNN1B SCNN1D SCPEP1 SCRN1 SCRN2 SCYL3 SDAD1 SDC1 SDC2 SDE2 SDF2L1 SDF4 SDHA
SDHAF2 SDHAF3 SDK1 SDSL SEC14L1 SEC16A SEC22A SEC23B SEC23IP SEC24C SEC31A SEC31B SEC62 SEC63 SECISBP2 SEL1L SEL1L3 SELE SELENON SELENOO SELP SEMA3A SEMA3B SEMA3C SEMA3D
SEMA3E SEMA3F SEMA4A SEMA5A SEMA6A SEMA6D SEMA7A SENP1 SENP5 SENP6 SEPSECS SEPTIN11 SEPTIN12 SEPTIN6 SEPTIN7 SERAC1 SERINC3 SERPINA4 SERPINB1 SERPINB5 SERPINB6 SERPINC1 SERTAD4 SET SETD1A
SETD2 SETD3 SETDB1 SETX SEZ6L SEZ6L2 SF1 SF3A2 SF3A3 SF3B2 SF3B3 SFI1 SFMBT1 SFPQ SFSWAP SFTPA1 SFXN1 SFXN2 SFXN4 SFXN5 SGCG SGIP1 SGK1 SGK2 SGO2
SGSM2 SGSM3 SH2B1 SH2D1B SH2D4A SH3BP5L SH3D19 SH3GL1 SH3KBP1 SH3RF2 SH3YL1 SHANK2 SHC1 SHCBP1 SHISA4 SHISA5 SHISAL2A SHKBP1 SHMT1 SHMT2 SHTN1 SIDT1 SIGIRR SIGLEC1 SIGLEC7
SIK3 SIKE1 SIL1 SIMC1 SIN3A SIN3B SINHCAF SIPA1L2 SIPA1L3 SIRAL2 SIRPA SIRT2 SKA2 SKA3 SKAP1 SKAP2 SKIC2 SKIC8 SKIL SKP1 SKP2 SLAIN1 SLAMF7 SLAMF8 SLC12A3
SLC12A4 SLC12A8 SLC12A9 SLC13A3 SLC15A1 SLC16A13 SLC16A3 SLC16A4 SLC16A5 SLC18B1 SLC1A1 SLC20A1 SLC22A15 SLC22A23 SLC24A2 SLC24A3 SLC25A12 SLC25A21 SLC25A24 SLC25A25 SLC25A32 SLC25A38 SLC25A5 SLC25A51 SLC25A6
SLC26A5 SLC26A7 SLC26A9 SLC27A2 SLC27A5 SLC28A3 SLC29A2 SLC29A3 SLC2A10 SLC2A14 SLC2A6 SLC2A8 SLC30A2 SLC30A5 SLC30A6 SLC34A2 SLC35B3 SLC35B4 SLC35F5 SLC35H1 SLC36A1 SLC36A2 SLC37A1 SLC37A3 SLC38A10
SLC38A12 SLC38A2 SLC38A4 SLC38A6 SLC38A9 SLC39A1 SLC39A11 SLC39A8 SLC43A1 SLC43A2 SLC44A4 SLC44A5 SLC45A2 SLC46A3 SLC49A3 SLC49A4 SLC4A1AP SLC4A2 SLC4A3 SLC4A5 SLC4A7 SLC52A1 SLC52A2 SLC5A7 SLC60A1
SLC66A1 SLC67A2 SLC6A11 SLC6A4 SLC71A2 SLC7A6 SLC8A1 SLC8A2 SLC8A3 SLC9A1 SLC9A4 SLC9A5 SLC9A6 SLC9B1 SLC9D1 SLCO5A1 SLFN13 SLMAP SLTM SMAD3 SMARCA1 SMARCA2 SMARCA4 SMARCAD1 SMARCAL1
SMARCB1 SMARCC1 SMARCC2 SMARCD1 SMC2 SMC3 SMC5 SMC6 SMCR8 SMDT1 SMG1 SMG8 SMOX SMPD4 SMTN SMYD2 SMYD4 SMYD5 SNAI1 SNAI2 SNAP47 SNAPC1 SNF8 SNRNP27 SNRNP70
SNRPA SNRPE SNX1 SNX14 SNX16 SNX18 SNX25 SNX3 SNX30 SNX31 SNX7 SON SORBS3 SORCS2 SOX13 SOX9 SP140 SPAG1 SPAG17 SPAG5 SPARCL1 SPART SPATA17 SPATA18 SPATA20
SPATA31C2 SPATC1 SPCS3 SPDL1 SPDYE3 SPDYE5 SPDYE6 SPEF2 SPEG SPEN SPG7 SPHK1 SPIDR SPINDOC SPINK5 SPINT1 SPMIP4 SPMIP9 SPNS1 SPNS3 SPON1 SPPL2B SPPL3 SPRING1 SPTAN1
SPTBN1 SPTBN2 SPTBN5 SPTLC1 SPX SQLE SRA1 SRBD1 SRCAP SRCIN1 SREBF1 SRGAP3 SRI SRP68 SRPK2 SRRM1 SRSF6 SRSF8 SS18L1 SSBP3 SSH1 SSH2 SSH3 SSR2 SSU72
SSX2IP ST14 ST3GAL1 ST3GAL4 ST6GAL1 ST6GALNAC1 ST6GALNAC3 ST6GALNAC5 ST7 ST7L STAB1 STAB2 STAC STAC3 STAG1 STAG3 STAG3L5P-PVRIG2P-PILRB STAMBP STAMBPL1 STAP2 STARD3 STAT1 STAT2 STAT4 STAT5B
STAT6 STEAP1B STIL STIM1 STIM2 STIP1 STK17B STK25 STK32C STK33 STK38L STKLD1 STON2 STRAP STRBP STRIP1 STRIP2 STRN STRN3 STS STT3A STX17 STX18 STX4 STXBP1
STXBP3 STXBP5 STYXL2 SUFU SUGP1 SUGP2 SUGT1 SULF2 SULT1A2 SULT1E1 SUMF2 SUOX SUPT16H SUPT20H SUPT5H SUPT6H SUPT7L SUPV3L1 SUSD2 SUZ12 SVBP SVEP1 SVIL SWI5 SWT1
SYBU SYCE1 SYCP2 SYCP2L SYF2 SYMPK SYNE1 SYNE2 SYNE3 SYNGAP1 SYNGR1 SYNGR2 SYNJ1 SYNJ2 SYNPO SYNRG SYT10 SYT17 SYT7 SYTL1 SYTL2 SYTL3 SYVN1 SZT2 TAB3
TAC4 TACC2 TAF11 TAF1A TAF1C TAF3 TAF4 TAF6 TAF9B TANC1 TANC2 TAOK2 TAOK3 TAP1 TAP2 TARBP1 TARS1 TARS2 TASOR2 TASP1 TBC1D10A TBC1D12 TBC1D14 TBC1D15 TBC1D17
TBC1D19 TBC1D2 TBC1D22A TBC1D2B TBC1D31 TBC1D8 TBC1D8B TBC1D9B TBCE TBL1X TBL1XR1 TBL3 TBX2 TBX4 TC2N TCAIM TCEA2 TCERG1 TCF12 TCF20 TCF7L1 TCN2 TCP11L2 TCTN3 TDP1
TDRD3 TDRD7 TEAD2 TEAD3 TEC TEKT5 TELO2 TENM1 TENM2 TENM4 TENT4A TENT4B TERF2 TESC TESK1 TESMIN TESPA1 TET1 TEX14 TEX2 TEX29 TFAP2A TFCP2 TFDP2 TFEB
TFIP11 TFPI2 TFPT TFR2 TG TGFBI TGFBR3 THADA THAP12 THAP3 THAP6 THG1L THOC1 THOC2 THOC3 THOC5 THSD1 THUMPD2 THYN1 TIAL1 TIAM1 TICRR TIGAR TIGD3 TIMELESS
TIMMDC1 TINF2 TJP1 TJP3 TKFC TLCD3A TLE1 TLE2 TLE4 TLE5 TLE6 TLN1 TLN2 TM7SF3 TM9SF2 TM9SF3 TM9SF4 TMC4 TMC6 TMC7 TMCO4 TMCO6 TMED10 TMED3 TMED4
TMEM120A TMEM123 TMEM126A TMEM128 TMEM131 TMEM131L TMEM132A TMEM134 TMEM135 TMEM171 TMEM175 TMEM176B TMEM200A TMEM209 TMEM214 TMEM216 TMEM218 TMEM219 TMEM222 TMEM234 TMEM237 TMEM245 TMEM25 TMEM263 TMEM266
TMEM267 TMEM37 TMEM40 TMEM41A TMEM44 TMEM45B TMEM50A TMEM50B TMEM51 TMEM54 TMEM62 TMEM63A TMEM63B TMEM65 TMEM67 TMEM68 TMEM69 TMEM71 TMEM8B TMEM91 TMEM94 TMEM97 TMOD1 TMOD2 TMOD3
TMPO TMPRSS13 TMPRSS15 TMPRSS2 TMPRSS4 TMSB10 TMSB4X TMTC2 TMTC4 TMX1 TNC TNFAIP1 TNFRSF1A TNFRSF8 TNFSF15 TNFSF8 TNIK TNIP1 TNK1 TNK2 TNKS TNPO1 TNPO2 TNR TNRC6A
TNRC6B TNS3 TNS4 TNXB TOB1 TOM1L1 TOMM20 TOMM34 TOMM40L TOP1MT TOP3A TOX4 TP53BP1 TP53BP2 TP53RK TPCN2 TPH2 TPK1 TPM1 TPM3 TPP2 TPTE TPTE2 TRA2A TRA2B
TRAF2 TRAF5 TRAF6 TRAK1 TRAM1 TRAPPC10 TRAPPC2L TRAPPC8 TRAPPC9 TRDMT1 TREM2 TRERF1 TRIM11 TRIM14 TRIM16 TRIM2 TRIM21 TRIM24 TRIM25 TRIM27 TRIM28 TRIM29 TRIM37 TRIM38 TRIM41
TRIM5 TRIM54 TRIM55 TRIM7 TRIO TRIOBP TRIP10 TRIP11 TRIP12 TRIP13 TRIT1 TRMO TRMT1 TRMT112 TRMT1L TRMT2A TRMT5 TRNAU1AP TRNT1 TROAP TRPC6 TRPC7 TRPM2 TRPV4 TRPV6
TSC2 TSC22D1 TSEN15 TSEN2 TSEN34 TSGA13 TSHZ2 TSLIG2 TSLIG3A TSLIG3C TSNARE1 TSNAXIP1 TSPAN14 TSPAN15 TSPAN2 TSPAN31 TSPAN33 TSPAN8 TSR1 TSTD2 TTC13 TTC14 TTC17 TTC19 TTC21A
TTC23 TTC23L TTC27 TTC3 TTC31 TTC7A TTF1 TTI1 TTK TTLL7 TTYH1 TTYH2 TTYH3 TUBA1A TUBA1B TUBA3C TUBB2B TUBB4B TUBE1 TUBG1 TUSC3 TUT4 TUT7 TWNK TWSG1
TXNDC12 TYK2 TYRO3 TYROBP TYW5 U2AF2 UACA UAP1 UBA3 UBA52 UBA6 UBAC2 UBALD2 UBAP2 UBAP2L UBASH3B UBC UBE2D1 UBE2D2 UBE2D3 UBE2J2 UBE2L6 UBE2O UBE2Q1 UBE3B
UBE3D UBE4B UBL5 UBN1 UBN2 UBR1 UBR2 UBR5 UBR7 UBXN4 UCHL3 UCP3 UFC1 UFL1 UGGT1 UGGT2 UGT2B15 UHRF2 ULK1 UMODL1 UMPS UNC13B UNC13C UNC13D UNC45A
UNC50 UNC5B UNC5CL UNC79 UPF2 UPK1A UPK1B UPK2 URI1 UROD USB1 USP10 USP11 USP13 USP18 USP20 USP21 USP24 USP25 USP28 USP3 USP30 USP31 USP32 USP33
USP34 USP35 USP36 USP38 USP39 USP44 USP47 USP48 USP6NL USP9X USP9Y USPL1 UST UTP11 UTP18 UTP20 UTP4 UTP6 UTY UVRAG VAC14 VAMP4 VAPA VARS2 VASH1
VAT1 VBP1 VCAM1 VCAN VCP VEGFB VIL1 VILL VIPR1 VMA22 VMP1 VPS11 VPS13A VPS13B VPS13D VPS16 VPS28 VPS33B VPS35L VPS39 VPS41 VPS45 VPS4A VPS4B VPS50
VPS51 VPS53 VPS72 VPS9D1 VRK1 VRK2 VRK3 VSIG1 VTI1A VWA8 VWF WAPL WARS1 WARS2 WASF3 WASHC2C WASHC3 WASHC4 WASL WBP11 WBP4 WDFY1 WDFY3 WDPCP WDR13
WDR24 WDR31 WDR35 WDR4 WDR41 WDR45B WDR6 WDR73 WDR75 WDR76 WDR77 WDR83 WDR86 WDR88 WDR90 WDR91 WDSUB1 WEE1 WHR1 WIZ WNK4 WNT9A WRAP53 WRN WSB1
WT1 WTIP WWC3 WWP1 XAB2 XAF1 XIRP2 XPNPEP3 XPO4 XPO5 XPO7 XPOT XRCC5 XRN1 YAF2 YARS1 YBEY YEATS2 YEATS4 YIF1B YIPF1 YIPF3 YLPM1 YME1L1 YPEL1
YTHDF1 YTHDF2 YWHAE YWHAG ZBTB17 ZBTB24 ZBTB32 ZBTB39 ZBTB40 ZBTB41 ZBTB44 ZBTB47 ZBTB7A ZC3H12B ZC3H12C ZC3H18 ZC3H3 ZC3H6 ZC3H7A ZC3H7B ZC3HAV1 ZCCHC14 ZCCHC17 ZCCHC7 ZCCHC8
ZCRB1 ZCWPW1 ZCWPW2 ZDHHC11 ZDHHC16 ZDHHC18 ZDHHC4 ZDHHC5 ZDHHC7 ZDHHC8 ZEB2 ZFAND1 ZFAND2B ZFAND6 ZFAT ZFC3H1 ZFP14 ZFP2 ZFP30 ZFP41 ZFP42 ZFP64 ZFP69 ZFYVE1 ZFYVE16
ZFYVE19 ZFYVE21 ZFYVE26 ZFYVE27 ZFYVE28 ZGPAT ZHX3 ZIC4 ZIK1 ZKSCAN5 ZMIZ2 ZMYM4 ZMYM6 ZMYND12 ZMYND8 ZNF107 ZNF135 ZNF14 ZNF2 ZNF212 ZNF213 ZNF217 ZNF219 ZNF236 ZNF239
ZNF260 ZNF267 ZNF273 ZNF275 ZNF276 ZNF280C ZNF280D ZNF282 ZNF283 ZNF292 ZNF311 ZNF335 ZNF343 ZNF346 ZNF347 ZNF394 ZNF398 ZNF407 ZNF414 ZNF415 ZNF418 ZNF425 ZNF429 ZNF43 ZNF440
ZNF441 ZNF445 ZNF510 ZNF514 ZNF519 ZNF530 ZNF532 ZNF547 ZNF551 ZNF555 ZNF556 ZNF557 ZNF560 ZNF569 ZNF570 ZNF585A ZNF587 ZNF613 ZNF623 ZNF624 ZNF626 ZNF638 ZNF644 ZNF653 ZNF662
ZNF668 ZNF671 ZNF676 ZNF678 ZNF681 ZNF683 ZNF69 ZNF692 ZNF7 ZNF708 ZNF709 ZNF714 ZNF718 ZNF738 ZNF75A ZNF76 ZNF777 ZNF778 ZNF782 ZNF783 ZNF792 ZNF793 ZNF831 ZNF836 ZNF841
ZNF845 ZNF846 ZNF862 ZNF880 ZNF91 ZNF93 ZNG1A ZNG1B ZNG1C ZNHIT3 ZNRF2 ZNRF3 ZP4 ZPLD1 ZRANB3 ZSCAN1 ZSCAN20 ZWINT ZXDC ZYG11B ZZZ3

Shown not to apply (3):
- CYP1A1 : no association, IAGP PMID:18200441
- XRCC1 : no association, IAGP PMID:17425776
- MTHFR : no association, IAGP PMID:17311259

Further genes annotated to more specific terms (4):
BIRC7 CA2 ACTL7A COL4A4

Identifier: DOID:11054
Synonyms: bladder cancer; bladder cancers; cancer of bladder; cancer of the bladder; malignant tumor of urinary bladder; tumor of the bladder
Parent terms: is a urinary system cancer; is a Urinary Bladder Neoplasm
Child terms with annotated genes: bladder carcinoma (11)
